regulation of bone remodeling
Macaca mulatta, Gene Ontology annotations

Any process that modulates the frequency, rate or extent of bone remodeling, the processes of bone formation and resorption that combine to maintain skeletal integrity.

Identifier: GO:0046850
Synonyms: regulation of bone remodelling
Parent terms: is a regulation of tissue remodeling
Regulates: regulates bone remodeling
Child terms with annotated genes: regulation of bone resorption (24); negative regulation of bone remodeling (12)
Aspect: biological process
Evidence codes: IBA biological aspect of ancestor; IEA electronic annotation; ISS sequence or structural similarity

Genes annotated directly (5):
- DLK1 (delta like non-canonical Notch ligand 1): involved in, IEA
- LEP (leptin): involved in, IEA; ISS
- LEPR (leptin receptor): involved in, IEA; ISS
- MDK (midkine): involved in, IEA
- SUCO (SUN domain containing ossification factor): involved in, IBA; IEA

Further genes annotated to more specific terms (25):
CALCA, CARTPT, DCSTAMP, DEF8, DUSP18, FCGR3, GPR137, GPR137B, GREM1, INPP5D, KISS1, KISS1R, MC4R, PDK4, PLEKHM1, RUFY4, S1PR1, SFRP1, SIGLEC15, SYK, TMEM119, TMEM64, TNFRSF11A, TNFSF11, UBASH3B
